Hemifacial Spasm
Homo sapiens, Harmonizome dataset DisGeNET Gene-Phenotype Associations

A segmental myoclonus of muscles innervated by the facial nerve. (Human Phenotype Ontology, HP_0010828)

Link: https://www.disgenet.org/browser/0/1/0/C0278152
Set type: phenotype
Association: gene-phenotype associations curated from genetic association studies
Measurement: genetic association by data aggregation from genome-wide association and other genetic association studies

Genes (8):
- ACKR5 (atypical chemokine receptor 5)
- ANTXR2 (ANTXR cell adhesion molecule 2)
- COX8A (cytochrome c oxidase subunit 8A)
- INPP5E (inositol polyphosphate-5-phosphatase E)
- NF2 (NF2, moesin-ezrin-radixin like (MERLIN) tumor suppressor)
- PDGFB (platelet derived growth factor subunit B)
- SMARCB1 (SWI/SNF related BAF chromatin remodeling complex subunit B1)
- SUFU (SUFU negative regulator of hedgehog signaling)
